Set: RIOK1
Species: Homo sapiens
Database: Harmonizome dataset Pathway Commons Protein-Protein Interactions
Description: RIO kinase 1. This gene includes two alternatively spliced transcript variants, which encode different isoforms. The function of this gene has not been determined. [provided by RefSeq, Jul 2008] (NCBI Entrez Gene Database, 83732)
Link: http://www.ncbi.nlm.nih.gov/gene/83732
Set type: interacting protein
Association: protein-protein associations from low-throughput or high-throughput protein-protein interaction data
Measurement: association by data aggregation

Genes (537):
ABCF1, ABCF3, ACIN1, ACTB, ACTL6A, ACTR1A, ACTR2, ADNP, AFG2A, AFG2B, AHNAK, ANAPC1, ANLN, ANXA7, AP1B1, AP3B1, APBB1IP, API5, APP, AQR, ARAP1, ARCN1, ARF4, ARF5, ARFGEF2,
ARHGEF1, ARHGEF2, ARID1A, ATM, ATR, ATRX, AURKA, AURKB, BABAM1, BAZ1A, BCAS2, BCL7C, BCLAF1, BLM, BRD8, BRIX1, BTAF1, BUB1, BUB1B, BUB3, BZW1, BZW2, CAND1, CAPG, CAPZA1,
CCNB1, CCNT1, CCT2, CCT3, CCT4, CCT5, CCT6A, CCT7, CCT8, CDC16, CDC23, CDC27, CDC5L, CDC73, CDK1, CDK12, CDK3, CDK9, CDKN2AIP, CHD1L, CHD3, CHD4, CHD7, CHD8, CHEK1,
CHERP, CKAP5, CLP1, CNOT1, COPA, COPB1, COPB2, COPG1, COPG2, COPS3, COPS5, COPS6, CPNE3, CPSF1, CPSF2, CPSF3, CPSF4, CPSF7, CSE1L, CSK, CSTF3, CTNNA1, CTTN, CUL1, DCTN1,
DCTN2, DDX1, DDX17, DDX19A, DDX19B, DDX21, DDX23, DDX39A, DDX39B, DDX3X, DDX41, DDX42, DDX46, DDX5, DEPDC7, DHX15, DHX8, DHX9, DIAPH1, DIAPH3, DIDO1, DMAP1, DNAJA1, DNAJC13, DNM1L,
DNM2, DOCK1, DOCK2, DPF2, DRG1, DSP, DYNC1H1, DYNC1LI2, EBNA1BP2, EEF1A1, EEFSEC, EFTUD2, EGFR, EHD1, EHD4, EIF2S1, EIF2S2, EIF2S3, EIF3E, EIF3G, EIF3H, EIF3I, EIF3L, EIF4A1, EIF4A3,
EIF4G2, EIF5B, ELAVL1, ENAH, EPPK1, EPS8L2, ETF1, ETV6, EXOC1, EXOC2, EXOC3, EXOC4, EXOC5, EXOC7, EXOSC10, EXOSC6, FANCI, FASN, FBXO6, FEN1, FERMT1, FHOD1, FIP1L1, FUBP1, FUS,
FYTTD1, G3BP2, GATAD2A, GATAD2B, GCN1, GEMIN4, GNA14, GSDME, GSPT1, GTF2I, GTF3C1, GTF3C2, GTF3C3, GTF3C4, GTPBP4, GULP1, HBS1L, HDAC1, HDAC2, HDLBP, HELLS, HIP1R, HIRA, HLTF, HNF4A,
HNRNPA0, HNRNPA1, HNRNPA2B1, HNRNPA3, HNRNPAB, HNRNPC, HNRNPD, HNRNPF, HNRNPH1, HNRNPK, HNRNPM, HNRNPR, HNRNPU, HSP90AA1, HSP90AB1, HSP90B1, HSPA12A, HSPA5, HSPA8, HSPB1, HSPD1, HTATSF1, IK, ILF2, ILF3,
ILK, INTS1, INTS12, INTS13, INTS3, IPO5, IPO9, IQGAP1, KDM1A, KHDRBS1, KIF11, KIF21A, KIF27, KIF2C, KIF4A, KIFBP, KMT2D, KPNA1, KPNA2, KPNB1, KTI12, LDLRAP1, LIMS1, LMNA, LRRC40,
LRRC47, LRWD1, LUC7L2, MAD1L1, MAGED2, MAGOH, MAP2K2, MAP2K3, MAP2K7, MATR3, MBD3, MDN1, MED4, METTL13, MLH1, MLKL, MORF4L1, MORF4L2, MRE11, MSH2, MSH6, MTA2, MVP, MYH9, MYO15B,
NACC1, NBN, NCAPD2, NCAPG, NCAPH, NCOR1, NCOR2, NDC80, NELFB, NELFCD, NFIC, NIBAN2, NIPBL, NOLC1, NONO, NR2C2, NR2F2, NR2F6, NSF, NSUN5, NUCLEOLIN, NUDC, NUF2, NUP153, NUP155,
NUP37, OLA1, ORC2, ORC3, OXSR1, PABPC1, PABPN1, PAK1, PAK4, PAN2, PARP4, PARVA, PARVB, PAXIP1, PBRM1, PCBP2, PCF11, PDCD6IP, PDLIM7, PELP1, PFKM, PFKP, PHGDH, PICALM, PIK3R4,
PKN2, PKP3, PLEC, PLK1, PLRG1, PNN, POGZ, POLD1, POLE, POLR1C, POLR2A, POLR2E, PPP1CA, PPP2R1A, PPP2R1B, PRKAG1, PRKDC, PRPF19, PRPF40A, PRPF6, PRPF8, PSMC1, PSMC2, PSMC3, PSMC4,
PSMC5, PSMC6, PSMD1, PSMD11, PSMD12, PSMD13, PSMD2, PSMD3, PTBP1, PUF60, PUM2, PURA, PWP1, RACGAP1, RAD18, RAD21, RAD50, RAE1, RALY, RANBP2, RANGAP1, RBBP5, RBBP7, RBM10, RBM14,
RBM15, RBM17, RBM39, RBM4, RBM45, RBMX, RCOR1, RFC2, RFC3, RFC4, RFC5, RIF1, RING1, RNF2, ROCK2, RPL12, RPL13, RPL19, RPL22, RPL23A, RPL3, RPL31, RPL36, RPL4, RPL7A,
RPL8, RPLP0, RPS14, RPS18, RPS19, RPS25, RPS3, RPS6KA4, RPS6KB2, RTCB, RUVBL1, RUVBL2, SART1, SCYL2, SEC23B, SEC31B, SEH1L, SEPTIN7, SEPTIN9, SETX, SF3A1, SF3A3, SF3B1, SF3B2, SF3B3,
SF3B4, SFPQ, SHOC2, SHROOM3, SMARCA2, SMARCA5, SMARCAD1, SMARCB1, SMARCC1, SMARCC2, SMARCD1, SMARCE1, SMC1A, SMC2, SMC3, SMC4, SMCHD1, SMN2, SMURF1, SND1, SNRNP200, SNRNP40, SNRNP70, SNRPB2, SNRPD3,
SNUPN, SNW1, SPTAN1, SPTBN1, SQSTM1, SRP19, SRP54, SRP68, SRP72, SRRM1, SRRM2, SRSF1, SRSF11, SRSF2, SRSF3, SRSF5, SRSF6, SRSF7, STAG1, SUGT1, SUPV3L1, SYMPK, SYNCRIP, TAF12, TAF9,
TAOK1, TARDBP, TBL1XR1, TCP1, THOC1, THOC2, THRAP3, TIAL1, TLN1, TMPO, TOX4, TRAP1, TRIM28, TRIP12, TRIP13, TRUB1, TSG101, TTK, TUBA3E, TUBA4A, TUBB, TUBB1, TUBB3, TUBB4B, TUBG1,
TUBGCP2, TUBGCP3, TUFM, TWF1, U2AF1, U2AF2, U2SURP, UBA5, UBC, UBE2M, UBE2N, UBE2Q1, UBL4A, UCHL5, UNC45A, UPF1, UPF2, USP39, USP48, VASP, VIM, VPS33B, VRK1, WAPL, WDR18,
WDR33, WDR5, WIZ, XPO6, XRCC6, XRN2, YBX3, YTHDC2, YWHAB, YY1, ZNF326, ZNF638
